Organism: Mus musculus
Source: miEAA, GO Annotations indirect mature

microRNAs (19):
mmu-miR-466d-3p, mmu-miR-466k, mmu-miR-466l-5p, mmu-miR-466d-5p, mmu-miR-362-3p, mmu-miR-329-3p, mmu-miR-669f-3p, mmu-miR-466a-3p, mmu-miR-467g, mmu-miR-297b-3p, mmu-miR-669m-3p, mmu-miR-34b-5p, mmu-miR-467f, mmu-miR-466i-3p, mmu-miR-466i-5p, mmu-miR-466f-3p, mmu-miR-466e-3p, mmu-miR-122-5p, mmu-miR-466n-3p

microRNA set: protoporphyrinogen IX metabolic process (GO:0046501)
